Smad3 (SMAD family member 3) (part 2 of 4)
Mus musculus, TFLink, small- and large-scale evidence

Targets, continued:
E2f2, E2f3, E2f4, E2f5, E2f6, E2f7, E2f8, E4f1, Eaf1, Eaf2, Eapp, Ears2, Ebag9, Ebf1, Ebf2, Ebf3, Ebi3, Ebna1bp2, Ebp, Ebpl, Ecd, Ece1, Ece2, Ecel1, Ech1,
Echdc1, Echdc2, Echdc3, Echs1, Eci1, Eci2, Eci3, Ecm1, Ecm2, Ecpas, Ecrg4, Ecsit, Ect2, Ect2l, Eda, Eda2r, Edar, Edc3, Edc4, Eddm13, Edem1, Edem2, Edem3, Edf1, Edn1,
Edn2, Ednrb, Edrf1, Eea1, Eed, Eef1a1, Eef1akmt1, Eef1akmt2, Eef1akmt3, Eef1akmt4, Eef1b2, Eef1d, Eef1e1, Eef1g, Eef2, Eef2k, Eef2kmt, Eefsec, Eeig1, Eeig2, Eepd1, Efcab10, Efcab11, Efcab12, Efcab14,
Efcab3, Efcab7, Efcc1, Efemp1, Efemp2, Efhc1, Efhd2, Efl1, Efna1, Efna2, Efna3, Efna4, Efna5, Efnb1, Efnb2, Efr3a, Efr3b, Efs, Eftud2, Egf, Egfl7, Egfr, Egln1, Egln2, Egln3,
Egr1, Egr2, Egr3, Ehbp1, Ehd1, Ehd2, Ehd3, Ehd4, Ehhadh, Ehmt1, Ehmt2, Ei24, Eid1, Eid2, Eid2b, Eif1, Eif1a, Eif1ad, Eif1ax, Eif1b, Eif2a, Eif2ak1, Eif2ak2, Eif2ak3, Eif2ak4,
Eif2b1, Eif2b2, Eif2b3, Eif2b4, Eif2b5, Eif2d, Eif2s1, Eif2s2, Eif2s3y, Eif3a, Eif3b, Eif3d, Eif3e, Eif3f, Eif3g, Eif3h, Eif3i, Eif3j1, Eif3k, Eif3l, Eif3m, Eif4a1, Eif4a2, Eif4a3, Eif4b,
Eif4e, Eif4e1b, Eif4e2, Eif4e3, Eif4ebp1, Eif4ebp2, Eif4enif1, Eif4g1, Eif4g2, Eif4g3, Eif4h, Eif5, Eif5a, Eif5a2, Eif5b, Eif6, Eipr1, Elac1, Elac2, Elapor2, Elavl1, Elavl2, Elavl4, Elf1, Elf2,
Elf3, Elf4, Elfn1, Elfn2, Elk1, Elk3, Elk4, Ell, Ell2, Ell3, Elmo1, Elmo2, Elmo3, Elmod2, Elmod3, Eloa, Elob, Eloc, Elof1, Elovl1, Elovl2, Elovl3, Elovl4, Elovl5, Elovl6,
Elovl7, Elp1, Elp2, Elp3, Elp4, Elp5, Elp6, Emb, Emc1, Emc10, Emc2, Emc3, Emc4, Emc6, Emc7, Emc8, Emc9, Emd, Eme1, Eme2, Emg1, Emid1, Emilin1, Emilin2, Eml1,
Eml2, Eml3, Eml4, Eml5, Eml6, Emp1, Emp2, Emp3, Emsy, Emx1, Emx2, En1, En2, Enah, Enc1, Endod1, Endog, Endov, Eng, Engase, Enho, Enkd1, Enkur, Eno1, Eno2,
Eno3, Eno4, Enoph1, Enox1, Enox2, Enpp1, Enpp4, Enpp5, Enpp6, Ensa, Enthd1, Entpd1, Entpd2, Entpd5, Entpd6, Entpd7, Entr1, Entrep3, Eny2, Eogt, Eomes, Ep300, Ep400, Epas1, Epb41,
Epb41l1, Epb41l2, Epb41l3, Epb41l4a, Epb41l4b, Epb41l5, Epc1, Epc2, Epdr1, Epg5, Epha10, Epha2, Epha3, Epha4, Epha5, Epha7, Ephb1, Ephb2, Ephb3, Ephb4, Ephb6, Ephx1, Ephx2, Ephx3, Ephx4,
Epm2a, Epm2aip1, Epn1, Epn2, Epo, Epop, Eprs1, Eps15, Eps15l1, Eps8, Eps8l1, Eps8l2, Eral1, Erap1, Eras, Erbb2, Erbb3, Erbin, Erc1, Erc2, Ercc1, Ercc2, Ercc3, Ercc4, Ercc5,
Ercc6, Ercc6l, Ercc6l2, Ercc8, Ereg, Erfe, Erg28, Ergic1, Ergic2, Ergic3, Erh, Eri1, Eri2, Eri3, Erich1, Erich2, Erich3, Erich6, Erlec1, Erlin1, Erlin2, Ermp1, Ern1, Ero1a, Ero1b,
Erp29, Erp44, Errfi1, Esam, Esco1, Esco2, Esd, Esf1, Espl1, Espn, Espnl, Esrp1, Esrp2, Esrra, Esrrb, Esrrg, Ess2, Esyt1, Esyt2, Esyt3, Etaa1, Etf1, Etfa, Etfb, Etfbkmt,
Etfdh, Etfrf1, Ethe1, Etl4, Etnk1, Ets1, Ets2, Etv1, Etv3, Etv4, Etv5, Etv6, Eva1b, Eva1c, Evc, Evc2, Evi2a, Evi2b, Evi5, Evi5l, Evl, Evpl, Evx1, Ewsr1, Exd1,
Exd2, Exo1, Exo5, Exoc1, Exoc2, Exoc3, Exoc4, Exoc5, Exoc6, Exoc6b, Exoc7, Exoc8, Exog, Exosc1, Exosc10, Exosc2, Exosc3, Exosc4, Exosc5, Exosc7, Exosc8, Exosc9, Ext1, Ext2, Extl1,
Extl2, Extl3, Eya1, Eya3, Eya4, Ezh1, Ezh2, Ezr, F11r, F2r, F2rl1, F3, F5, F8, F8a, Fa2h, Faah, Faap100, Faap20, Faap24, Fabp3, Fabp4, Fabp5, Fabp7, Fadd,
Fads1, Fads2, Fads3, Fads6, Faf1, Faf2, Fah, Fahd1, Fahd2a, Faim, Fam107a, Fam107b, Fam110a, Fam110b, Fam111a, Fam114a1, Fam114a2, Fam117a, Fam117b, Fam120a, Fam120b, Fam120c, Fam124a, Fam131a, Fam131b,
Fam133b, Fam135a, Fam135b, Fam13a, Fam13b, Fam13c, Fam149b, Fam151b, Fam161a, Fam161b, Fam162a, Fam163a, Fam163b, Fam167a, Fam167b, Fam168a, Fam168b, Fam169a, Fam169b, Fam171a1, Fam171a2, Fam171b, Fam174a, Fam174b, Fam174c,
Fam178b, Fam180a, Fam181b, Fam184a, Fam187b, Fam193a, Fam193b, Fam199x, Fam204a, Fam209, Fam20a, Fam20b, Fam20c, Fam216a, Fam217b, Fam219a, Fam219b, Fam220a, Fam221a, Fam221b, Fam222a, Fam222b, Fam227a, Fam227b, Fam228b,
Fam229b, Fam234a, Fam234b, Fam241a, Fam25a, Fam32a, Fam3a, Fam3c, Fam43a, Fam50a, Fam50b, Fam53a, Fam53b, Fam53c, Fam72a, Fam76a, Fam76b, Fam78a, Fam78b, Fam81a, Fam89a, Fam89b, Fam8a1, Fam90a1b, Fam91a1,
Fam98a, Fam98b, Fam98c, Fan1, Fanca, Fancb, Fancc, Fancd2, Fance, Fancf, Fancg, Fanci, Fancl, Fancm, Fank1, Far1, Farp1, Farp2, Fars2, Farsa, Farsb, Fas, Fasn, Fastk, Fastkd1,
Fastkd2, Fastkd3, Fastkd5, Fat1, Fat4, Fau, Faxc, Fbf1, Fbh1, Fbl, Fblim1, Fbll1, Fbln1, Fbln2, Fbln5, Fbln7, Fbn1, Fbn2, Fbp1, Fbp2, Fbrsl1, Fbxl12, Fbxl13, Fbxl14, Fbxl15,
Fbxl16, Fbxl17, Fbxl18, Fbxl19, Fbxl2, Fbxl20, Fbxl21, Fbxl22, Fbxl3, Fbxl4, Fbxl5, Fbxl6, Fbxl7, Fbxl8, Fbxl9, Fbxo10, Fbxo11, Fbxo15, Fbxo16, Fbxo17, Fbxo2, Fbxo21, Fbxo22, Fbxo24, Fbxo25,
Fbxo27, Fbxo28, Fbxo3, Fbxo30, Fbxo31, Fbxo32, Fbxo33, Fbxo34, Fbxo36, Fbxo38, Fbxo39, Fbxo4, Fbxo40, Fbxo41, Fbxo42, Fbxo43, Fbxo44, Fbxo45, Fbxo46, Fbxo47, Fbxo48, Fbxo5, Fbxo6, Fbxo7, Fbxo8,
Fbxo9, Fbxw10, Fbxw11, Fbxw17, Fbxw2, Fbxw4, Fbxw5, Fbxw7, Fbxw8, Fbxw9, Fcer1g, Fcf1, Fcgbpl1, Fcgr1, Fcgr2b, Fcgr3, Fcgr4, Fcgrt, Fcho1, Fcho2, Fchsd1, Fchsd2, Fcna, Fcor, Fcrl1,
Fcrl2, Fcsk, Fdft1, Fdps, Fdx1, Fdx2, Fdxacb1, Fdxr, Fech, Fem1a, Fem1b, Fem1c, Fen1, Fer, Fermt2, Fermt3, Ferry3, Fes, Fetub, Fev, Fez1, Fez2, Fezf1, Ffar4, Fgd1,
Fgd2, Fgd3, Fgd4, Fgd5, Fgd6, Fgf1, Fgf10, Fgf11, Fgf14, Fgf16, Fgf18, Fgf2, Fgf4, Fgf9, Fgfbp3, Fgfr1, Fgfr1op2, Fgfr2, Fgfr3, Fgfrl1, Fggy, Fgl2, Fgr, Fh1, Fhad1,
Fhdc1, Fhip1b, Fhip2a, Fhip2b, Fhit, Fhl1, Fhl2, Fhl3, Fhl4, Fhod1, Fhod3, Fibp, Ficd, Fig4, Fign, Fignl1, Filip1, Filip1l, Fimp1, Fip1l1, Fis1, Fitm1, Fitm2, Fiz1, Fkbp10,
Fkbp11, Fkbp14, Fkbp15, Fkbp1a, Fkbp1b, Fkbp2, Fkbp3, Fkbp4, Fkbp5, Fkbp7, Fkbp8, Fkbp9, Fkrp, Fktn, Flad1, Flcn, Fli1, Flii, Flna, Flnb, Flot1, Flot2, Flrt2, Flrt3, Flt3,
Flt3l, Flvcr1, Flywch1, Flywch2, Fmc1, Fmn1, Fmn2, Fmnl1, Fmnl2, Fmnl3, Fmo2, Fmo5, Fmr1, Fn1, Fn3k, Fn3krp, Fnbp1, Fnbp1l, Fnbp4, Fndc1, Fndc10, Fndc11, Fndc3a, Fndc3b, Fndc4,
Fndc7, Fnip1, Fnip2, Fnta, Fntb, Focad, Folr1, Fos, Fosb, Fosl1, Fosl2, Foxa2, Foxa3, Foxb1, Foxc1, Foxc2, Foxd2, Foxf1, Foxf2, Foxg1, Foxh1, Foxj1, Foxj2, Foxj3, Foxk1,
Foxk2, Foxm1, Foxn2, Foxn3, Foxo1, Foxo3, Foxo4, Foxo6, Foxp1, Foxp2, Foxp3, Foxp4, Foxq1, Foxr1, Foxred1, Foxred2, Foxs1, Fpgs, Fpgt, Fpr1, Fra10ac1, Frat1, Frat2, Frem1, Frem2,
Frg1, Frg2f1, Frmd4a, Frmd4b, Frmd5, Frmd6, Frmd8, Frmpd1, Frrs1, Frs2, Frs3, Fry, Fryl, Frzb, Fscn1, Fscn3, Fsd1l, Fshb, Fst, Fstl1, Fstl3, Fstl4, Fstl5, Ftdc1, Fth1,
Ftl1, Fto, Ftsj3, Fubp1, Fubp3, Fuca1, Fuca2, Fundc1, Fundc2, Fuom, Furin, Fus, Fut10, Fut4, Fut7, Fut8, Fut9, Fuz, Fxr1, Fxr2, Fxyd1, Fxyd2, Fxyd3, Fxyd4, Fxyd5,
Fyco1, Fyn, Fyttd1, Fzd1, Fzd10, Fzd2, Fzd3, Fzd4, Fzd5, Fzd7, Fzd8, Fzd9, Fzr1, G0s2, G2e3, G3bp1, G3bp2, G430095P16Rik, G6pc1, G6pc3, G6pdx, Gaa, Gab1, Gab2, Gabarap,
Gabarapl1, Gabarapl2, Gabbr1, Gabpa, Gabpb1, Gabpb2, Gabra1, Gabra4, Gabrb1, Gabrb3, Gabrg1, Gad1, Gad2, Gadd45a, Gadd45b, Gadd45g, Gadd45gip1, Gak, Gal, Gal3st1, Gal3st4, Galc, Gale, Galk1, Galk2,
Galns, Galnt1, Galnt10, Galnt11, Galnt12, Galnt13, Galnt17, Galnt18, Galnt2, Galnt3, Galnt4, Galnt6, Galnt7, Galnt9, Galntl5, Galntl6, Galr2, Galr3, Galt, Gamt, Gan, Ganab, Ganc, Gap43, Gapdh,
Gapvd1, Gar1, Garem1, Garem2, Garin1b, Garin5a, Garnl3, Garre1, Gars1, Gart, Gas1, Gas2, Gas2l1, Gas2l3, Gas6, Gas7, Gask1a, Gask1b, Gast, Gata2, Gata3, Gata3os, Gata3un, Gata4, Gata6,
Gatad1, Gatad2a, Gatad2b, Gatb, Gatc, Gatd1, Gatd3a, Gatm, Gba1, Gba2, Gbe1, Gbf1, Gbp2, Gbp4, Gbp5, Gbp6, Gbp7, Gbp9, Gbx1, Gbx2, Gcat, Gcc1, Gcc2, Gcdh, Gcfc2,
Gcgr, Gch1, Gchfr, Gck, Gclc, Gclm, Gcm1, Gcn1, Gcnt1, Gcnt2, Gcnt4, Gcsh, Gda, Gdap1l1, Gdap2, Gde1, Gdf1, Gdf11, Gdf6, Gdf9, Gdi1, Gdi2, Gdnf, Gdpd1, Gdpd2,
Gdpd3, Gdpd5, Gdpgp1, Gem, Gemin2, Gemin4, Gemin5, Gemin6, Gemin7, Gen1, Get1, Get3, Get4, Gfap, Gfer, Gfm1, Gfm2, Gfod1, Gfod2, Gfpt1, Gfpt2, Gfra1, Gfra2, Gfus, Gga1,
Gga2, Gga3, Ggact, Ggct, Ggcx, Ggh, Ggn, Ggnbp1, Ggnbp2, Ggps1, Ggt1, Ggt5, Ggt7, Ggta1, Ghdc, Ghitm, Ghr, Gid4, Gid8, Gigyf2, Gimap6, Gimap9, Gin1, Ginm1, Gins1,
Gins2, Gins3, Gins4, Gipc1, Gipc2, Git1, Git2, Gja1, Gja3, Gja4, Gjb1, Gjb2, Gjb3, Gjc1, Gjd2, Gk, Gk5, Gkap1, Gla, Glb1, Glb1l, Glb1l2, Glcci1, Glce, Gldc,
Gle1, Glg1, Gli2, Gli3, Glipr1, Glipr1l1, Glipr2, Glis1, Glis2, Glis3, Glmn, Glmp, Glo1, Glod4, Glp1r, Glra1, Glrb, Glrp1, Glrx, Glrx2, Glrx3, Glrx5, Gls, Gls2, Glt28d2,
Glt8d1, Glt8d2, Gltp, Glud1, Glul, Glyr1, Gm10160, Gm10190, Gm10295, Gm10300, Gm10306, Gm10382, Gm10384, Gm10392, Gm10447, Gm10549, Gm10642, Gm10643, Gm10644, Gm10699, Gm10715, Gm10717, Gm10718, Gm10719, Gm10720,
Gm10722, Gm10762, Gm10778, Gm10800, Gm10840, Gm10941, Gm10961, Gm11042, Gm11146, Gm11168, Gm11175, Gm1123, Gm11627, Gm11733, Gm11992, Gm12258, Gm12353, Gm12830, Gm13889, Gm14137, Gm14326, Gm14393, Gm14401, Gm14548, Gm15217,
Gm16181, Gm16253, Gm17651, Gm19426, Gm19684, Gm20390, Gm20403, Gm20422, Gm20431, Gm20441, Gm20449, Gm20458, Gm20479, Gm20503, Gm20517, Gm20518, Gm20521, Gm20532, Gm20604, Gm20661, Gm20695, Gm20696, Gm20708, Gm20715, Gm21738,
Gm2174, Gm21954, Gm21969, Gm21974, Gm21981, Gm21985, Gm21992, Gm2381, Gm26897, Gm26920, Gm26938, Gm26965, Gm27021, Gm27029, Gm28036, Gm28038, Gm28041, Gm28042, Gm28043, Gm28044, Gm28047, Gm28051, Gm28308, Gm28539, Gm28557,
Gm28778, Gm29094, Gm29394, Gm29427, Gm29609, Gm2a, Gm3248, Gm3336, Gm3625, Gm3646, Gm37240, Gm37988, Gm42688, Gm42791, Gm42878, Gm42906, Gm42957, Gm43302, Gm43552, Gm43720, Gm43738, Gm44503, Gm4491, Gm4861, Gm49342,
Gm49486, Gm5089, Gm5113, Gm5134, Gm5148, Gm5150, Gm527, Gm5431, Gm5444, Gm5447, Gm5464, Gm5468, Gm5475, Gm5617, Gm6034, Gm6658, Gm6871, Gm7008, Gm8113, Gm826, Gm8369, Gm867, Gm973, Gm9776, Gm9903,
Gm9922, Gm9925, Gm9936, Gm9945, Gm9949, Gm9958, Gm9978, Gmcl1, Gmds, Gmeb1, Gmeb2, Gmfb, Gmfg, Gmip, Gmnn, Gmppa, Gmppb, Gmpr, Gmpr2, Gmps, Gna11, Gna12, Gna13, Gna15, Gnai1,
Gnai2, Gnai3, Gnao1, Gnaq, Gnas, Gnat1, Gnaz, Gnb1, Gnb1l, Gnb2, Gne, Gng10, Gng12, Gng13, Gng2, Gng5, Gng7, Gng8, Gngt2, Gnl1, Gnl2, Gnl3, Gnl3l, Gnpat, Gnpda1,
Gnpda2, Gnpnat1, Gnptab, Gnptg, Gnrhr, Gns, Golga1, Golga2, Golga3, Golga4, Golga5, Golga7, Golga7b, Golgb1, Golim4, Golm1, Golm2, Golph3, Golph3l, Golt1b, Gon7, Gopc, Gorab, Gorasp1, Gorasp2,
Gosr1, Gosr2, Got1, Got1l1, Got2, Gp5, Gpa33, Gpaa1, Gpalpp1, Gpam, Gpank1, Gpat2, Gpat3, Gpat4, Gpatch1, Gpatch11, Gpatch2, Gpatch2l, Gpatch3, Gpatch4, Gpatch8, Gpbar1, Gpbp1, Gpbp1l1, Gpc1,
Gpc2, Gpc3, Gpc4, Gpc5, Gpc6, Gpcpd1, Gpd1l, Gpd2, Gper1, Gphn, Gphr, Gpi1, Gpkow, Gpld1, Gpm6a, Gpm6b, Gpn1, Gpn2, Gpn3, Gpnmb, Gpr107, Gpr108, Gpr12, Gpr132, Gpr137,
Gpr137b, Gpr137c, Gpr139, Gpr141, Gpr146, Gpr153, Gpr155, Gpr157, Gpr158, Gpr160, Gpr162, Gpr176, Gpr179, Gpr18, Gpr180, Gpr183, Gpr19, Gpr20, Gpr21, Gpr3, Gpr34, Gpr35, Gpr39, Gpr4, Gpr45,
Gpr62, Gpr63, Gpr68, Gpr75, Gpr84, Gpr85, Gpr88, Gprasp1, Gprasp3, Gprc5a, Gprc5b, Gprc5c, Gprin1, Gprin3, Gps1, Gps2, Gpsm1, Gpsm2, Gpt2, Gpx1, Gpx3, Gpx4, Gpx7, Gpx8, Gramd1a,
Gramd1b, Gramd2a, Gramd2b, Gramd4, Grap, Grb10, Grb14, Grb2, Grb7, Grcc10, Greb1, Greb1l, Grep1, Grhl1, Grhl2, Grhl3, Grhpr, Gria2, Gria3, Grid1, Grid2, Grid2ip, Grifin, Grik2, Grik4,
Grin1, Grin2a, Grin3a, Grin3b, Grina, Grip1, Gripap1, Grk2, Grk3, Grk4, Grk5, Grk6, Grm1, Grm2, Grm3, Grm6, Grm8, Grn, Grpel1, Grpel2, Grsf1, Grtp1, Grwd1, Gsap, Gsc,
Gsdmd, Gsdme, Gse1, Gsk3a, Gsk3b, Gskip, Gsn, Gspt1, Gsr, Gss, Gsta3, Gsta4, Gsta5, Gstcd, Gstk1, Gstm1, Gstm2, Gstm4, Gstm5, Gstm6, Gstm7, Gsto1, Gsto2, Gstp1, Gstt1,
Gstt2, Gstt3, Gstz1, Gsx1, Gtf2a1, Gtf2a1l, Gtf2a2, Gtf2b, Gtf2e1, Gtf2e2, Gtf2f1, Gtf2f2, Gtf2h1, Gtf2h2, Gtf2h3, Gtf2h4, Gtf2h5, Gtf2i, Gtf2ird1, Gtf2ird2, Gtf3a, Gtf3c1, Gtf3c2, Gtf3c3, Gtf3c4,
Gtf3c5, Gtf3c6, Gtpbp1, Gtpbp10, Gtpbp2, Gtpbp3, Gtpbp4, Gtpbp6, Gtpbp8, Gtse1, Gtsf1, Gucd1, Gucy1a2, Gucy1b1, Guf1, Guk1, Gulp1, Gusb, Gxylt1, Gxylt2, Gyg1, Gypc, Gys1, Gzf1, Gzmk,
Gzmm, H13, H19, H1f0, H1f1, H1f10, H1f2, H1f3, H1f4, H1f5, H1f8, H2-DMb2, H2-K1, H2-Ob, H2-Q4, H2-Q7, H2-T10, H2-T22, H2-T24, H2ac10, H2ac11, H2ac12, H2ac13, H2ac15, H2ac18,
H2ac20, H2ac21, H2ac22, H2ac23, H2ac25, H2ac4, H2ac6, H2ac7, H2ac8, H2aj, H2ax, H2az1, H2az2, H2bc12, H2bc14, H2bc18, H2bc21, H2bc22, H2bc27, H2bc3, H2bc4, H2bc7, H2bc9, H3-3a, H3c1,
H3c2, H4c1, H60b, H6pd, Habp4, Hacd1, Hacd2, Hacd3, Hacd4, Hace1, Hacl1, Hacl2, Hadh, Hadha, Hadhb, Hagh, Haghl, Hal, Hap1, Hapln2, Hapln4, Harbi1, Hars1, Hars2, Has2,
Has3, Hat1, Haus1, Haus2, Haus3, Haus4, Haus5, Haus6, Haus7, Haus8, Havcr2, Hax1, Hbegf, Hbp1, Hbs1l, Hc, Hcar2, Hccs, Hcfc1, Hcfc1r1, Hcfc2, Hck, Hcls1, Hcn1, Hcn2,
Hcn3, Hcn4, Hcst, Hdac1, Hdac10, Hdac11, Hdac4, Hdac5, Hdac6, Hdac7, Hdac8, Hdac9, Hdc, Hddc2, Hddc3, Hdgf, Hdgfl2, Hdgfl3, Hdhd2, Hdhd3, Hdhd5, Hdlbp, Heatr1, Heatr3, Heatr5a,
Heatr5b, Heatr6, Hebp1, Hebp2, Heca, Hectd1, Hectd2, Hectd3, Hectd4, Hecw2, Heg1, Helb, Hells, Helq, Helz, Helz2, Hemk1, Hemk2, Hepacam2, Herc1, Herc2, Herc3, Herc4, Herc6, Herpud1,
Herpud2, Hes1, Hes2, Hes3, Hes5, Hes6, Hexa, Hexb, Hexd, Hexim1, Hexim2, Hey2, Heyl, Hfe, Hfm1, Hgd, Hgf, Hgfac, Hgh1, Hgs, Hgsnat, Hhex, Hhla1, Hibadh, Hibch,
Hic1, Hic2, Hid1, Hif1a, Hif1an, Hif3a, Higd1a, Higd2a, Hikeshi, Hilpda, Hinfp, Hint1, Hint2, Hint3, Hip1, Hip1r, Hipk1, Hipk2, Hipk3, Hira, Hirip3, Hist1h2ap, Hivep1, Hivep2, Hivep3,
Hjurp, Hk1, Hk2, Hk3, Hlf, Hltf, Hlx, Hmbox1, Hmbs, Hmces, Hmcn1, Hmcn2, Hmg20a, Hmg20b, Hmga1, Hmga2, Hmgb1, Hmgb2, Hmgb3, Hmgcl, Hmgcll1, Hmgcr, Hmgcs1, Hmgn1, Hmgn2,
Hmgn3, Hmgxb3, Hmgxb4, Hmmr, Hmox1, Hmox2, Hmx1, Hmx3, Hnf1b, Hnmt, Hnrnpa0, Hnrnpa1, Hnrnpa2b1, Hnrnpa3, Hnrnpab, Hnrnpc, Hnrnpd, Hnrnpdl, Hnrnpf, Hnrnph1, Hnrnph2, Hnrnph3, Hnrnpk, Hnrnpl, Hnrnpll,
Hnrnpm, Hnrnpr, Hnrnpu, Hnrnpul1, Hnrnpul2, Hoga1, Homer1, Homer2, Homer3, Homez, Hook1, Hook2, Hook3, Hopx, Hormad1, Hormad2, Hoxa1, Hoxa2, Hoxa3, Hoxa4, Hoxa5, Hoxa7, Hoxa9, Hoxb1, Hoxb2,
Hoxb4, Hoxb5, Hoxb6, Hoxb9, Hoxc11, Hoxc12, Hoxc13, Hoxc6, Hoxc8, Hoxd1, Hoxd10, Hoxd13, Hoxd8, Hp, Hp1bp3, Hpcal1, Hpdl, Hpf1, Hpgd, Hpgds, Hpn, Hprt1, Hps1, Hps3, Hps4,
Hps5, Hps6, Hpse, Hpx, Hr, Hras, Hrc, Hrh1, Hrh3, Hrnr, Hrob, Hs1bp3, Hs2st1, Hs3st1, Hs3st3a1, Hs3st3b1, Hs3st4, Hs3st5, Hs6st1, Hsbp1, Hscb, Hsd11b1, Hsd11b2, Hsd17b10, Hsd17b11,
Hsd17b12, Hsd17b14, Hsd17b4, Hsd17b7, Hsd17b8, Hsd3b7, Hsdl1, Hsdl2, Hsf1, Hsf2, Hsf2bp, Hsf4, Hsh2d, Hsp90aa1, Hsp90ab1, Hsp90b1, Hspa12a, Hspa13, Hspa14, Hspa1a, Hspa1b, Hspa1l, Hspa2, Hspa4, Hspa4l,
Hspa5, Hspa8, Hspa9, Hspb1, Hspb2, Hspb3, Hspb6, Hspb7, Hspb8, Hspb9, Hspbap1, Hspbp1, Hspd1, Hspe1, Hspg2, Hsph1, Htatsf1, Htr2b, Htr3a, Htr4, Htr5a, Htr5b, Htr6, Htr7, Htra1,
Htra2, Htra3, Htra4, Hunk, Hus1, Hus1b, Huwe1, Hvcn1, Hyal1, Hyal2, Hyal3, Hycc1, Hycc2, Hyi, Hykk, Hyls1, Hyou1, Hypk, I0C0044D17Rik, Iah1, Iars1, Iars2, Iba57, Ibtk, Ica1,
Icam1, Icam2, Icam4, Icam5, Ice1, Ice2, Icmt, Icosl, Id1, Id2, Id3, Id4, Ide, Idh1, Idh2, Idh3a, Idh3b, Idh3g, Idi1, Idnk, Ido2, Ids, Idua, Ier2, Ier3,
Ier3ip1, Ier5, Ier5l, Iffo1, Iffo2, Ifi203, Ifi204, Ifi207, Ifi211, Ifi30, Ifi35, Ifi47, Ifih1, Ifit1, Ifit1bl2, Ifit2, Ifit3b, Ifitm1, Ifitm10, Ifitm2, Ifitm3, Ifitm5, Ifitm6, Ifitm7, Ifnar1,
Ifnar2, Ifngr1, Ifngr2, Ifnlr1, Ifrd1, Ifrd2, Ift122, Ift140, Ift172, Ift20, Ift22, Ift25, Ift27, Ift38, Ift43, Ift46, Ift52, Ift54, Ift56, Ift57, Ift70a2, Ift70b, Ift74, Ift80, Ift81,
Ift88, Iftap, Igdcc3, Igf1, Igf1r, Igf2bp1, Igf2bp2, Igf2bp3, Igfals, Igfbp2, Igfbp3, Igfbp4, Igfbp5, Igfbp7, Ighmbp2, Ighv1-67, Ighv8-2, Igll1, Igsf10, Igsf11, Igsf3, Igsf6, Igsf8, Igsf9, Igsf9b,
Iigp1, Ik, Ikbip, Ikbkb, Ikbke, Ikbkg, Ikzf2, Ikzf5, Il10, Il10ra, Il10rb, Il11, Il11ra1, Il12a, Il12rb2, Il13ra1, Il13ra2, Il15, Il15ra, Il16, Il17d, Il17ra, Il17rb, Il17rc, Il17rd,
Il17re, Il18, Il18r1, Il18rap, Il1b, Il1r1, Il1r2, Il1rap, Il1rl2, Il1rn, Il2, Il20ra, Il20rb, Il21r, Il22ra1, Il23a, Il27, Il27ra, Il2ra, Il2rg, Il31, Il33, Il3ra, Il4i1, Il4ra,
Il6, Il6ra, Il6st, Il7, Il7r, Il9, Ildr1, Ildr2, Ilf2, Ilf3, Ilk, Ilkap, Ilrun, Immp1l, Immp2l, Immt, Imp3, Imp4, Impa1, Impa2, Impact, Impdh1, Impdh2, Inafm1, Inafm2,
Inava, Inca1, Incenp, Inf2, Ing1, Ing2, Ing3, Ing4, Ing5, Inha, Inhbb, Inhca, Inip, Inka1, Inka2, Ino80, Ino80b, Ino80c, Ino80d, Inpp1, Inpp4a, Inpp4b, Inpp5a, Inpp5b, Inpp5d,
Inpp5e, Inpp5f, Inpp5k, Inppl1, Insc, Insig1, Insig2, Insl3, Insl6, Insm1, Insr, Insyn1, Insyn2a, Ints1, Ints10, Ints11, Ints12, Ints13, Ints14, Ints2, Ints3, Ints4, Ints5, Ints6, Ints6l,
Ints7, Ints8, Ints9, Intu, Invs, Ip6k1, Ip6k2, Ipmk, Ipo11, Ipo13, Ipo4, Ipo5, Ipo7, Ipo8, Ipo9, Ipp, Ippk, Iqcb1, Iqcc, Iqce, Iqcg, Iqch, Iqck, Iqgap1, Iqgap2,
Iqgap3, Iqsec1, Iqsec2, Iqsec3, Iqub, Irag2, Irak1, Irak1bp1, Irak2, Irak3, Irak4, Ireb2, Irf1, Irf2, Irf2bp1, Irf2bp2, Irf2bpl, Irf3, Irf4, Irf5, Irf6, Irf7, Irf8, Irf9, Irgm1,
Irgm2, Irgq, Irs2, Irs4, Irx2, Irx3, Irx5, Irx6, Isca1, Isca2, Iscu, Isg15, Isg20, Isg20l2, Isl1, Isl2, Islr, Islr2, Ism1, Ism2, Isoc1, Isoc2a, Isoc2b, Ist1, Isy1,
Isyna1, Itch, Itfg1, Itfg2, Itga1, Itga10, Itga2, Itga2b, Itga3, Itga4, Itga5, Itga6, Itga9, Itgal, Itgam, Itgav, Itgax, Itgb1, Itgb1bp1, Itgb1bp2, Itgb2, Itgb3, Itgb3bp, Itgb4, Itgb5,
Itgb7, Itgb8, Itgbl1, Itih5, Itm2b, Itm2c, Itpa, Itpk1, Itpka, Itpkb, Itpkc, Itpr1, Itpr2, Itpr3, Itprid2, Itprip, Itpripl1, Itpripl2, Itsn1, Itsn2, Ivd, Ivns1abp, Iws1, Izumo1, Izumo1r,
Izumo2, Izumo4, Jade1, Jade2, Jade3, Jag1, Jagn1, Jak1, Jak2, Jak3, Jakmip1, Jam2, Jam3, Jarid2, Jcad, Jdp2, Jkamp, Jmjd1c, Jmjd4, Jmjd6, Jmjd7, Jmjd8, Jmy, Josd1, Josd2,
Jph1, Jph3, Jpt1, Jpt2, Jrkl, Jtb, Jun, Junb, Jund, Jup, Kalrn, Kank1, Kank2, Kansl1, Kansl1l, Kansl2, Kansl3, Kantr, Kars1, Kat14, Kat2a, Kat2b, Kat5, Kat6a, Kat6b,
Kat7, Kat8, Katna1, Katnal1, Katnal2, Katnb1, Katnbl1, Katnip, Kazald1, Kazn, Kbtbd11, Kbtbd12, Kbtbd2, Kbtbd3, Kbtbd4, Kbtbd6, Kbtbd7, Kbtbd8, Kcmf1, Kcna1, Kcna3, Kcna4, Kcna6, Kcna7, Kcnab1,
Kcnab2, Kcnab3, Kcnb1, Kcnb2, Kcnc1, Kcnc2, Kcnc3, Kcnc4, Kcnd1, Kcnd2, Kcnd3, Kcne1, Kcne3, Kcng1, Kcng3, Kcnh1, Kcnh2, Kcnh6, Kcnh8, Kcnip2, Kcnip3, Kcnj10, Kcnj12, Kcnj14, Kcnj16,
Kcnj2, Kcnj3, Kcnj4, Kcnj5, Kcnk1, Kcnk12, Kcnk13, Kcnk2, Kcnk5, Kcnk6, Kcnma1, Kcnmb4, Kcnn1, Kcnn2, Kcnn3, Kcnn4, Kcnq1, Kcnq3, Kcnq5, Kcns2, Kcns3, Kcnt1, Kcnt2, Kcnv1, Kcp,
Kctd1, Kctd10, Kctd11, Kctd12, Kctd13, Kctd15, Kctd17, Kctd18, Kctd19, Kctd2, Kctd20, Kctd21, Kctd3, Kctd5, Kctd6, Kctd7, Kctd8, Kctd9, Kdelr1, Kdelr2, Kdelr3, Kdf1, Kdg4, Kdm1a, Kdm1b,
Kdm2b, Kdm3a, Kdm3b, Kdm4a, Kdm4b, Kdm4c, Kdm4d, Kdm5a, Kdm5b, Kdm5c, Kdm5d, Kdm6a, Kdm6b, Kdm7a, Kdm8, Kdr, Kdsr, Keap1, Khdc4, Khdrbs1, Khdrbs2, Khdrbs3, Khk, Khnyn, Khsrp,
Kiaa0100, Kiaa0895, Kidins220, Kif11, Kif13a, Kif13b, Kif14, Kif15, Kif16b, Kif17, Kif18a, Kif18b, Kif19a, Kif19b, Kif1a, Kif1b, Kif1c, Kif20a, Kif20b, Kif21a, Kif21b, Kif22, Kif23, Kif24, Kif26a,
Kif26b, Kif2a, Kif2b, Kif2c, Kif3a, Kif3b, Kif3c, Kif4, Kif5a, Kif5b, Kif5c, Kif6, Kif7, Kif9, Kifap3, Kifbp, Kifc1, Kifc2, Kifc3, Kifc5b, Kin, Kirrel1, Kirrel2, Kirrel3, Kiss1r,
Kit, Kitl, Kiz, Klc1, Klc2, Klc3, Klc4, Klf10, Klf11, Klf13, Klf15, Klf16, Klf2, Klf3, Klf4, Klf5, Klf7, Klf8, Klf9, Klhdc1, Klhdc10, Klhdc2, Klhdc3, Klhdc4, Klhdc7a,
Klhdc8b, Klhdc9, Klhl10, Klhl11, Klhl12, Klhl13, Klhl15, Klhl17, Klhl18, Klhl2, Klhl20, Klhl21, Klhl22, Klhl24, Klhl25, Klhl26, Klhl28, Klhl29, Klhl3, Klhl33, Klhl34, Klhl35, Klhl36, Klhl42, Klhl5,
Klhl6, Klhl7, Klhl8, Klhl9, Klk1, Klk1b11, Klk1b9, Klk8, Klra2, Klrb1a, Klrb1c, Klrg2, Kmt2a, Kmt2b, Kmt2d, Kmt2e, Kmt5a, Kmt5b, Kmt5c, Kndc1, Kng1, Kng2, Knl1, Knop1, Knstrn,
Kntc1, Kpna1, Kpna2, Kpna3, Kpna4, Kpna6, Kpnb1, Kptn, Krabd3, Kras, Krcc1, Kremen1, Kremen2, Kri1, Krit1, Krr1, Krt10, Krt12, Krt18, Krt222, Krt32, Krt42, Krt79, Krt8, Krt80,
Krt87, Krtap12-21, Krtcap2, Krtcap3, Ksr1, Ksr2, Kti12, Ktn1, Kxd1, Ky, Kyat1, Kyat3, L1td1, L2hgdh, L3hypdh, L3mbtl1, L3mbtl2, L3mbtl3, Lacc1, Lactb, Lactb2, Lag3, Lair1, Lalba, Lama1,
Lama3, Lama4, Lama5, Lamb1, Lamb2, Lamb3, Lamc1, Lamc2, Lamp1, Lamp2, Lamp5, Lamtor1, Lamtor2, Lamtor3, Lamtor4, Lamtor5, Lancl1, Lancl2, Lap3, Laptm4a, Laptm4b, Laptm5, Large1, Large2, Larp1,
Larp1b, Larp4, Larp4b, Larp6, Larp7, Lars1, Lars2, Las1l, Lasp1, Lat2, Lats1, Lats2, Layn, Lbh, Lbhd1, Lbp, Lbr, Lca5, Lca5l, Lcat, Lck, Lclat1, Lcmt1, Lcmt2, Lcn2,
Lcor, Lcorl, Lcp1, Lcp2, Ldaf1, Ldah, Ldb1, Ldb2, Ldha, Ldhb, Ldhd, Ldlr, Ldlrad3, Ldlrad4, Ldlrap1, Lef1, Lefty1, Lefty2, Lekr1, Lemd1, Lemd2, Lemd3, Leng1, Leng8, Leng9,
Leo1, Leprot, Leprotl1, Letm1, Letm2, Letmd1, Lfng, Lgals1, Lgals3, Lgals3bp, Lgals4, Lgals8, Lgals9, Lgalsl, Lgi2, Lgi4, Lgmn, Lgr4, Lgr5, Lgr6, Lhb, Lhcgr, Lhfpl2, Lhfpl3, Lhfpl6,
Lhfpl7, Lhpp, Lhx1, Lhx2, Lhx3, Lhx4, Lhx5, Lhx6, Lhx9, Lias, Lif, Lifr, Lig1, Lig3, Lig4, Lilra6, Lilrb4a, Lilrb4b, Lima1, Limch1, Limd1, Limd2, Limk1, Limk2, Lims1,
Lims2, Lin28a, Lin37, Lin52, Lin54, Lin7b, Lin7c, Lin9, Lingo1, Lingo2, Lingo3, Lins1, Lipa, Lipe, Lipg, Liph, Lipn, Lipt1, Lipt2, Litaf, Lix1, Lix1l, Llgl1, Llgl2, Llph,
Lman1, Lman2, Lman2l, Lmbr1, Lmbr1l, Lmbrd1, Lmbrd2, Lmcd1, Lmf1, Lmf2, Lmln, Lmna, Lmnb1, Lmnb2, Lmo1, Lmo2, Lmo4, Lmo7, Lmod1, Lmod2, Lmod3, Lmtk2, Lmtk3, Lmx1a, Lnpep,
Lnpk, Lnx1, Lnx2, Lonp1, Lonp2, Lonrf1, Lonrf3, Loxl1, Loxl3, Loxl4, Lpar1, Lpar2, Lpar3, Lpar4, Lpar5, Lpar6, Lpcat1, Lpcat2, Lpcat3, Lpcat4, Lpgat1, Lpin1, Lpin2, Lpin3, Lpp,
Lpxn, Lratd1, Lratd2, Lrba, Lrch1, Lrch3, Lrch4, Lrfn1, Lrfn2, Lrfn3, Lrfn4, Lrguk, Lrif1, Lrig1, Lrig2, Lrig3, Lrit3, Lrmda, Lrp1, Lrp10, Lrp11, Lrp12, Lrp2, Lrp2bp, Lrp3,
Lrp4, Lrp5, Lrp6, Lrp8, Lrpap1, Lrpprc, Lrr1, Lrrc1, Lrrc10, Lrrc10b, Lrrc14, Lrrc14b, Lrrc15, Lrrc17, Lrrc2, Lrrc20, Lrrc23, Lrrc24, Lrrc25, Lrrc27, Lrrc28, Lrrc3, Lrrc31, Lrrc34, Lrrc36,
Lrrc39, Lrrc4, Lrrc40, Lrrc41, Lrrc42, Lrrc45, Lrrc46, Lrrc47, Lrrc49, Lrrc51, Lrrc52, Lrrc56, Lrrc57, Lrrc58, Lrrc59, Lrrc61, Lrrc63, Lrrc66, Lrrc7, Lrrc71, Lrrc73, Lrrc74b, Lrrc75a, Lrrc75b, Lrrc8a,
Lrrc8b, Lrrc8c, Lrrc8d, Lrrc9, Lrrcc1, Lrrd1, Lrrfip1, Lrrfip2, Lrriq1, Lrriq3, Lrriq4, Lrrk1, Lrrk2, Lrrn2, Lrrn4, Lrrtm1, Lrrtm2, Lrrtm3, Lrsam1, Lrtm2, Lrwd1, Lsamp, Lsg1, Lsm1, Lsm10,
Lsm11, Lsm12, Lsm14a, Lsm14b, Lsm2, Lsm3, Lsm4, Lsm5, Lsm6, Lsm7, Lsm8, Lsmem1, Lsp1, Lsr, Lss, Lst1, Lta4h, Ltbp1, Ltbp2, Ltbp4, Ltbr, Ltc4s, Ltk, Ltn1, LTO1,
Ltv1, Luc7l, Luc7l2, Luc7l3, Lum, Lurap1l, Luzp1, Lxn, Ly6e, Ly6h, Ly6k, Ly75, Ly9, Ly96, Lyar, Lyl1, Lyn, Lynx1, Lypd1, Lypd6, Lypd6b, Lypla1, Lypla2, Lyplal1, Lyrm1,
Lyrm2, Lyrm4, Lyrm7, Lyrm9, Lyset, Lysmd1, Lysmd2, Lysmd3, Lysmd4, Lyst, Lyve1, Lyz2, Lyzl4, Lzic, Lztfl1, Lztr1, Lzts1, Lzts2, Lzts3, M6pr, Mab21l3, Macf1, Macir, Maco1, Macrod1,
Macrod2, Macroh2a1, Macroh2a2, Mad1l1, Mad2l1, Mad2l1bp, Mad2l2, Madcam1, Madd, Maea, Mael, Maf, Maf1, Mafa, Mafb, Maff, Mafg, Mafk, Mageb3, Maged1, Mageh1, Magi1, Magi2, Magi3, Magoh,
Magohb, Magt1, Maip1, Majin, Mak, Mak16, Mal, Mal2, Mall, Malsu1, Malt1, Mamdc4, Maml1, Maml2, Maml3, Mamld1, Mamstr, Man1a, Man1a2, Man1b1, Man1c1, Man2a1, Man2a2, Man2b1, Man2b2,
Man2c1, Manba, Manbal, Manea, Maneal, Manf, Mansc1, Maoa, Map10, Map1a, Map1b, Map1lc3a, Map1lc3b, Map1s, Map2, Map2k1, Map2k2, Map2k3, Map2k4, Map2k5, Map2k6, Map2k7, Map3k1, Map3k10, Map3k12,
Map3k14, Map3k2, Map3k20, Map3k3, Map3k4, Map3k5, Map3k6, Map3k7, Map3k7cl, Map3k8, Map3k9, Map4, Map4k1, Map4k2, Map4k3, Map4k4, Map4k5, Map6, Map7, Map7d1, Map7d2, Map9, Mapda, Mapk1, Mapk10,
Mapk11, Mapk12, Mapk14, Mapk15, Mapk1ip1, Mapk1ip1l, Mapk3, Mapk4, Mapk6, Mapk7, Mapk8, Mapk8ip1, Mapk8ip2, Mapk8ip3, Mapk9, Mapkap1, Mapkapk2, Mapkapk3, Mapkapk5, Mapkbp1, Mapre1, Mapre2, Mapre3, Mapt, Marchf1,
Marchf10, Marchf11, Marchf2, Marchf3, Marchf4, Marchf5, Marchf6, Marchf7, Marchf8, Marchf9, Marcksl1, Marf1, Mark1, Mark2, Mark3, Mark4, Mars1, Mars2, Marveld1, Marveld2, Maskbp3, Masp1, Mast1, Mast2, Mast3,
Mast4, Mastl, Mat2a, Mat2b, Matcap1, Matk, Matn2, Matn3, Matn4, Matr3, Mau2, Mavs, Max, Mb21d2, Mbd2, Mbd3, Mbd4, Mbd5, Mbd6, Mbip, Mblac1, Mblac2, Mbnl1, Mbnl2, Mboat1,
Mboat2, Mboat7, Mbp, Mbtd1, Mbtps1, Mbtps2, Mc1r, Mc3r, Mc4r, Mc5r, Mcam, Mcat, Mcc, Mccc1, Mccc2, Mcee, Mcf2, Mcf2l, Mcfd2, Mcl1, Mcm10, Mcm2, Mcm3, Mcm3ap, Mcm4,
Mcm6, Mcm7, Mcm8, Mcmbp, Mcoln1, Mcoln2, Mcph1, Mcrip1, Mcrip2, Mcrs1, Mctp1, Mctp2, Mcts1, Mcts2, Mcu, Mcub, Mcur1, Mdc1, Mdfi, Mdfic, Mdga1, Mdga2, Mdh1, Mdh1b, Mdh2,
Mdk, Mdm2, Mdm4, Mdn1, Mdp1, Me1, Me2, Mea1, Meaf6, Meak7, Mecp2, Mecr, Med1, Med10, Med11, Med12, Med12l, Med13, Med13l, Med14, Med15, Med16, Med17, Med18, Med19,
Med20, Med21, Med22, Med24, Med25, Med26, Med27, Med28, Med29, Med30, Med31, Med4, Med6, Med7, Med8, Med9, Mef2a, Mef2b, Mef2c, Mef2d, Megf10, Megf11, Megf6, Megf8, Megf9,
Mei4, Meig1, Meiob, Meioc, Meiosin, Meis1, Meis2, Meis3, Melk, Meltf, Memo1, Men1, Mepce, Mertk, Mesd, Mest, Met, Metap1, Metap1d, Metap2, Metrn, Metrnl, Mettl1, Mettl13, Mettl14,
Mettl15, Mettl16, Mettl17, Mettl18, Mettl2, Mettl21a, Mettl22, Mettl23, Mettl25, Mettl25b, Mettl26, Mettl27, Mettl28, Mettl3, Mettl4, Mettl5, Mettl6, Mettl8, Mettl9, Mex3a, Mex3b, Mex3c, Mex3d, Mfap1a, Mfap1b,
Mfap3, Mfap3l, Mff, Mfge8, Mfhas1, Mfn1, Mfn2, Mfng, Mfsd1, Mfsd11, Mfsd12, Mfsd2a, Mfsd2b, Mfsd6, Mfsd6l, Mfsd8, Mga, Mgarp, Mgat1, Mgat2, Mgat3, Mgat4a, Mgat4b, Mgat5, Mgat5b,
Mgl2, Mgll, Mgme1, Mgmt, Mgp, Mgrn1, Mgst1, Mgst2, Mgst3, Mia2, Mia3, Mib1, Mib2, Mical1, Mical2, Micall1, Micall2, Micos10, Micos13, Micu1, Micu2, Mid1, Mid1ip1, Mideas, Midn
